Organism: Mus musculus
Source: miEAA, NPInter precursor

microRNAs (16):
- mmu-mir-122
- mmu-mir-125a
- mmu-mir-125b-1
- mmu-mir-132
- mmu-mir-148a
- mmu-mir-148b
- mmu-mir-152
- mmu-mir-200b
- mmu-mir-212
- mmu-mir-23a
- mmu-mir-23b
- mmu-mir-302a
- mmu-mir-34a
- mmu-mir-374b
- mmu-mir-375
- mmu-mir-455

microRNA set: AY172335.12
